Organism: Homo sapiens
Source: Harmonizome dataset TISSUES Text-mining Tissue Protein Expression Evidence Scores
Set type: tissue
Association: protein-tissue associations from automated text-mining of biomedical literature
Measurement: association by text-mining

Genes (69):
- PAGE1 (PAGE family member 1)
- TRPC4AP (transient receptor potential cation channel subfamily C member 4 associated protein)
- RCCD1 (RCC1 domain containing 1)
- WRNIP1 (WRN helicase interacting protein 1)
- PHF20 (PHD finger protein 20)
- CTDSP2 (CTD small phosphatase 2)
- PRICKLE1 (prickle planar cell polarity protein 1)
- FLVCR2 (FLVCR choline and putative heme transporter 2)
- INHBB (inhibin subunit beta B)
- CHAD (chondroadherin)
- PRKAR1A (protein kinase cAMP-dependent type I regulatory subunit alpha)
- FRY (FRY microtubule binding protein)
- DVL2 (dishevelled segment polarity protein 2)
- PKLR (pyruvate kinase L/R)
- COL1A1 (collagen type I alpha 1 chain)
- ENO3 (enolase 3)
- ASPH (aspartate beta-hydroxylase)
- MTM1 (myotubularin 1)
- HOXD13 (homeobox D13)
- IBSP (integrin binding sialoprotein)
- ITGA2 (integrin subunit alpha 2)
- PKM (pyruvate kinase M1/2)
- CNTN2 (contactin 2)
- PPARGC1B (PPARG coactivator 1 beta)
- AGAP2 (ArfGAP with GTPase domain, ankyrin repeat and PH domain 2)
- KRT15 (keratin 15)
- NOTCH1 (notch receptor 1)
- TNFRSF11A (TNF receptor superfamily member 11a)
- KRT5 (keratin 5)
- SERPINA2 (serpin family A member 2 (gene/pseudogene))
- PHF1 (PHD finger protein 1)
- VEGFB (vascular endothelial growth factor B)
- HTRA1 (HtrA serine peptidase 1)
- BCKDHA (branched chain keto acid dehydrogenase E1 subunit alpha)
- YME1L1 (YME1 like 1 ATPase)
- FES (FES proto-oncogene, tyrosine kinase)
- CTNND1 (catenin delta 1)
- SLC22A8 (solute carrier family 22 member 8)
- C1S (complement C1s)
- DPP4 (dipeptidyl peptidase 4)
- DUOX2 (dual oxidase 2)
- DUOX1 (dual oxidase 1)
- KRT7 (keratin 7)
- LAX1 (lymphocyte transmembrane adaptor 1)
- FBL (fibrillarin rRNA 2'-O-methyltransferase)
- PIGR (polymeric immunoglobulin receptor)
- CHGA (chromogranin A)
- SFTPC (surfactant protein C)
- DSP (desmoplakin)
- MGAM (maltase-glucoamylase)
- PCNA (proliferating cell nuclear antigen)
- MB (myoglobin)
- PIDD1 (p53-induced death domain protein 1)
- SI (sucrase-isomaltase)
- HSD11B1 (hydroxysteroid 11-beta dehydrogenase 1)
- DSPP (dentin sialophosphoprotein)
- FGF10 (fibroblast growth factor 10)
- FBLL1 (fibrillarin like rRNA 2'-O-methyltransferase 1)
- MIB1 (MIB E3 ubiquitin protein ligase 1)
- PC (pyruvate carboxylase)
- GDF5 (growth differentiation factor 5)
- NES (nestin)
- AQP1 (aquaporin 1 (Colton blood group))
- SPP1 (secreted phosphoprotein 1)
- VIM (vimentin)
- AFP (alpha fetoprotein)
- HSD11B2 (hydroxysteroid 11-beta dehydrogenase 2)
- FOXM1 (forkhead box M1)
- ZNF135 (zinc finger protein 135)

Gene list: cuboid bone
The cuboid bone. (BRENDA Tissue and Enzyme Source Ontology, BTO_0002357)
